Compound: MMV666026
Species: Homo sapiens
Database: Probes & Drugs

Targets (14):
- AGTR1 (angiotensin II receptor type 1): biochemical pActivity 5.16
- AMPC: biochemical pActivity 5.6
- HPGDS (hematopoietic prostaglandin D synthase): biochemical pActivity 5.42
- L3MBTL1 (L3MBTL histone methyl-lysine binding protein 1): biochemical pActivity 5.5
- MAOA (monoamine oxidase A): biochemical pActivity 5.0
- MAOB (monoamine oxidase B): biochemical pActivity 7.13
- MAPT (microtubule associated protein tau): biochemical pActivity 5.7
- MITF (melanocyte inducing transcription factor): cellular pActivity 4.84
- NPC1 (NPC intracellular cholesterol transporter 1): biochemical pActivity 6.5
- PHKA2 (phosphorylase kinase regulatory subunit alpha 2): biochemical pActivity 5.45
- PKM (pyruvate kinase M1/2): biochemical pActivity 4.8
- RAB9A (RAB9A, member RAS oncogene family): biochemical pActivity 7.0
- RORC (RAR related orphan receptor C): biochemical pActivity 5.57
- SMN1 (survival of motor neuron 1, telomeric): biochemical pActivity 5.95
